Organism: Homo sapiens
Source: Comparative Toxicogenomics Database

Marker or mechanism genes (47):
- ABCA1 (ATP binding cassette subfamily A member 1): PMID 32929351
- AKT1 (AKT serine/threonine kinase 1): PMID 12556562
- AQP9 (aquaporin 9): PMID 23563754
- ASXL1 (ASXL transcriptional regulator 1): PMID 26285909
- BIRC5 (baculoviral IAP repeat containing 5): PMID 27770503
- CD44 (CD44 molecule (IN blood group)): PMID 16208414, 17349212
- CEBPA (CCAAT enhancer binding protein alpha): PMID 16788101, 26285909
- DAPK2 (death associated protein kinase 2): PMID 28978663
- DHCR7 (7-dehydrocholesterol reductase): PMID 32929351
- DNMT3A (DNA methyltransferase 3 alpha): PMID 26285909
- F3 (coagulation factor III, tissue factor): PMID 16206674
- FLT3 (fms related receptor tyrosine kinase 3): PMID 17454189, 24160850, 26285909
- FNDC3B (fibronectin type III domain containing 3B): PMID 28314734
- GLI1 (GLI family zinc finger 1): PMID 23867347
- GLI2 (GLI family zinc finger 2): PMID 23867347
- GPHN (gephyrin): PMID 32929351
- IDH1 (isocitrate dehydrogenase (NADP(+)) 1): PMID 26285909
- IDH2 (isocitrate dehydrogenase (NADP(+)) 2): PMID 26285909
- IFNG (interferon gamma): PMID 22617429
- IL17A (interleukin 17A): PMID 22617429
- IRF2BP2 (interferon regulatory factor 2 binding protein 2): PMID 25583766
- ITGAL (integrin subunit alpha L): PMID 16764927
- ITGAM (integrin subunit alpha M): PMID 16764927
- ITGAX (integrin subunit alpha X): PMID 16764927
- ITGB2 (integrin subunit beta 2): PMID 16764927
- KIT (KIT proto-oncogene, receptor tyrosine kinase): PMID 26285909
- LAT2 (linker for activation of T cells family member 2): PMID 32587277
- LEP (leptin): PMID 32929351
- LTC4S (leukotriene C4 synthase): PMID 32929351
- ME1 (malic enzyme 1): PMID 32929351
- MTARC2 (mitochondrial amidoxime reducing component 2): PMID 32929351
- NPM1 (nucleophosmin 1): PMID 14508522, 26285909
- NRAS (NRAS proto-oncogene, GTPase): PMID 26285909
- PML (PML nuclear body scaffold): PMID 10742073, 14706140, 16788101, 16835227, 16891316
- PPARG (peroxisome proliferator activated receptor gamma): PMID 32929351
- PRKAR1A (protein kinase cAMP-dependent type I regulatory subunit alpha): PMID 17712046
- PTPN11 (protein tyrosine phosphatase non-receptor type 11): PMID 32417439
- RAP1GAP (RAP1 GTPase activating protein): PMID 22614916
- RARA (retinoic acid receptor alpha): PMID 10742073, 14508522, 14706140, 16239915, 16788101
- RETN (resistin): PMID 32929351
- ROCK1 (Rho associated coiled-coil containing protein kinase 1): PMID 32417439
- SMO (smoothened, frizzled class receptor): PMID 23867347
- TET2 (tet methylcytosine dioxygenase 2): PMID 26285909
- THBD (thrombomodulin): PMID 16206674
- TRIB3 (tribbles pseudokinase 3): PMID 32929351
- WT1 (WT1 transcription factor): PMID 26285909
- ZBTB16 (zinc finger and BTB domain containing 16): PMID 23208507

Therapeutic target genes (7):
- DEFA3 (defensin alpha 3): PMID 16019513
- SLIT2 (slit guidance ligand 2): PMID 33120864
- MIR16-1 (microRNA 16-1): PMID 21056550
- MIR15A (microRNA 15a): PMID 21056550
- CEBPA (CCAAT enhancer binding protein alpha): PMID 16788101, 26285909
- CD44 (CD44 molecule (IN blood group)): PMID 16208414, 17349212
- CEBPE (CCAAT enhancer binding protein epsilon): PMID 16788101

Disease: Leukemia, Promyelocytic, Acute
Identifier: MESH:D015473
